Organism: Homo sapiens
Source: Harmonizome dataset Allen Brain Atlas Adult Human Brain Tissue Gene Expression Profiles
Set type: tissue
Association: gene-tissue associations by differential expression of gene across tissues
Measurement: gene expression by microarray

High expression (589):
SH2D1B, DTL, HAPLN3, SATB2-AS1, INGX, NIP7, PGAM5, ZBTB45, GDPGP1, LYZL4, LAIR2, SIRT6, GID4, BPNT1, TEX47, CRYGN, TFRC, VIL1, LOC729313, PPP1R26, MRM3, TPK1, COA7, NDUFB3, PCDHAC2,
SPATC1L, MIF, ATP5MC2, ACOT8, LYPD8, NTNG2, HMGA1, AP2S1, PP12613, PACS1, VPS25, DMRT3, C12orf43, WNT7A, LOC389332, TMOD4, TPI1, DNAJC2, CD52, METTL6, SPDEF, THEMIS, MCHR2, NLE1, P2RX5,
CA5BP1, ADTRP, P2RY6, ARG1, GALNT1, ISLR2, AREG, ARHGAP20, PSME3, MYOM2, MUCL1, OLFML2B, CCDC137, GPA33, GJD4, GAS2L3, LMF1, BAD, ARHGAP25, SLC39A3, GSG1, DMAC2, KDM7A-DT, DDX51, CFAP157,
SARS2, GPR61, TNFAIP1, LRCOL1, LGALS2, TUBA4A, GNA15, OR10Q1, RIPOR1, CLPB, GRIN3A, ST3GAL1, LOC131055, GLT1D1, MAP6, ESS2, NOP16, SNX11, C12orf42, MED31, QTGAL, LOC646548, PKP3, EHD2, BCKDK,
CLPSL2, ABCG5, EVL, MAPK11, RNA28S5, CYP26A1, H4C13, LINC00294, NPHS1, CDC37, GSK3A, OR2M5, TWIST1, PPIAL4A, CENPF, RS1, MRPS18A, TMEM169, MCHR1, LAGE3, SLCO2A1, LOC100129831, JAZF1, KCNJ8, SPATS2,
GRIK3, NANOS3, TOMM20P4, SOX5, TRMT10C, MRPL28, NAT14, CEP63, GATA4, ACACA, LRFN3, GGCX, HNF4A, GYPE, RHEBL1, CCDC149, NAA10, FZD4, AGMAT, LRFN2, COMMD9, USE1, LINC00545, CHMP4B, DKK2,
RGP1, DNM1L, YAF2, HRK, FIBP, NDUFAF1, KRT1, MCMDC2, CSN1S1, SPINK9, GPR20, GYPB, G6PD, MEDAG, CREB3L1, EOLA1, RNF123, SYNPO2, DCHS2, EIF3K, HYAL3, BCS1L, PPIAP31, STIM1, PITPNB,
GNB4, TARS2, DYRK2, SNUPN, B3GALT2, ALPL, HERC6, ATP5MK, EXOSC5, MON1A, GPR160, KREMEN2, WDR24, PTPA, FKBP1B, ACOT2, NBAS, CIDEA, LSM10, TNNT3, RTN4RL2, NOP10, LRRC14, ZNF517, NUDT14,
LOC730101, ARHGDIG, LINC01140, NHP2, PLPBP, CDH13, PSMD7, ARPC2, CASC15, CRYBB1, GAS2L1, UBE2S, TBC1D7, CD177, KIF3A, ZMAT5, RABIF, TUBA4B, TMEM70, SLITRK2, NLGN2, NOCT, GFUS, RHCG, SPRN,
SPIRE1, GNG3, XTBD1, CACNG7, OSBPL7, ADAP1, ITGB1BP1, B4GALNT1, PCARE, GABRP, ASPM, ATP5MF, ABCF1, PMPCA, PPP5C, BASP1-AS1, LARS2, IMP4, NR1H3, PCDH1, TINAG, ERI3, CCDC9, LOC284072, LOC126170,
DDX49, LCP2, NHLRC1, KCTD13, OR5T2, LCN1, AARD, LRP1B, CCDC124, GATB, UQCR10, LOC645166, COQ7, FMNL1, NUDT15, FDXACB1, DEFA5, ZNF628, SEC61G, FDX2, KHDC1, CX3CL1, EGFL7, C16orf95, AP3M2,
LOC728327, YWHAB, STYK1, B9D2, EMC8, BYSL, LYRM4, FADS3, SERF1A, SPATA33, MED27, MRTFA, OSTN, RRP7BP, PLEKHJ1, GPX4, SVOP, ANAPC15, C1QL4, TMEM132A, TICAM1, DCTN3, SAP130, PPP1R13B, MTFMT,
TCERG1L, ANKRD31, H4C12, GNB1L, HEXB, LCMT1, ERCC1, NLRP3, COX7A2, FAM124B, ATP6V0C, ASGR2, ADAT3, ZNF444, FAM89B, TSPAN14, MRPL37, LARP4B, ARHGEF28, DHX37, NAF1, FBXL15, UPP2, CEP15, RNF121,
NDUFS8, RILPL1, CIDECP1, DUSP3, PPIAL4G, TPI1P2, TMEM160, SAMM50, SDK1, CCDC24, ATP6V0D1, UBQLNL, TPX2, EDN1, GEMIN6, ANAPC2, PNMA8B, OPRD1, OPCML, TMED9, BABAM2, WDR54, ZNF425, SAMD15, EPN1,
CMTM4, CCL28, IL7R, ATP5PF, UQCRFS1, FHL3, RPL7L1, ARG2, KCNH5, BNIP1, SLC25A52, PLD3, WIZ, SOWAHB, PPIA, BCL2L2, SKIDA1, TMEM53, ARFIP2, TWF2, CRIP2, SLC33A2, NME2, GOSR2, NECTIN3,
LOC653602, CIDEC, RTN2, SLX9P1, IFT57, PLXNA1, CCDC68, SUPT4H1, TEKT2, GOLGA7B, ZFYVE1, HCFC1, BACC1, GPC1, GABRA3, NIT2, NSDHL, GAS2L1P2, OR5A2, ARMCX5, RNASEK, PET100, RSPH3, CENPBD2P, SPTBN2,
FASTKD4, MT3, RAB35, C3orf52, CIBAR1, U2AF2, BBLN, NDUFS3, FLAD1, SNAI3-AS1, POP4, EXOSC4, MRPS9, TOMM40L, RAB3A, SKAP2, UBE2Q1, POLR3B, MRPS18C, TESPA1, MORN3, B3GNT4, NPPA, RAB15, IAH1,
ADRA1B, RXFP1, NKD2, ZFAND2A, PEX14, TMIE, SYT5, CACNA1F, TMEM233, TUBB2A, MCOLN1, NUDT2, KIAA1671, EMC3, DIO2, ACTR1A, EMID1, VWA2, LSG1, TNNT2, TXN, KIF21B, OVOL2, BAIAP2L2, ANKRD34A,
FAM171A2, MSANTD1, ULK4, CORO1A, COMMD8, TPM3, MPND, GOLGA2P7, MED16, PPEF1, BEND4, LOC100126784, ANKRD2, AP2A1, COL20A1, PLA2G4A, MYO5BP2, UBE2W, TECPR1, COG5, NOL4L, RBPMS2, HTT, PSMB3, PSMG3,
EGF, FBXW9, FSD1, SMIM29, SEPTIN11, CDK7, C8orf48, DENND10, IFT27, DLEU7, PRTN3, TRIB2, PTGS2, ATP5MC1, MAPK13, RBM18, GCNT4, DEF8, GPR26, AP3S1, LIN28B, HAPLN1, SLC35F1, DBT, SHFL,
DOC2A, VPS33A, NICN1, TPGS1, PXMP4, ARRDC1, PPP1R37, NPM3, PARP6, HIVEP1, MTRFR, UQCRHL, MDH2, CHCHD2, TMT1B, PRELID1P1, SLN, ANXA1, TSFM, OR2V2, TRIP13, ZNRF1, FAHD1, CD99L2, CRYBG1,
GGN, PNO1, NME7, GBA1LP, SLC67A1, MARK4, GBP5, CHIT1, UTS2B, COA8, PHF24, PHLDB2, TWIST2, KRT5, EEIG2, LRFN1, ARPC5L, MICOS13, M6PR, CABYR, GUK1, UTP3, ACOX3, SLC25A14, TMEM177,
LRRC24, MED10, NDUFS6, NME2P1, CRACR2A, KIFAP3, PPM1G, RRP1, DPF1, ANAPC1, ADM5, PDXP, CBLN2, KLHL23, DPH2, PCSK2, RMND5B, TTC9B, LIMK1, RAB40C, PRR15, PRKAR1B, IFTAP, RNF215, ADAM23,
TMLHE, BRK1, JAG2, GDAP1L1, TRAPPC9, FABP3, MYO16, TAF7L, CRSP8P, TMEM59L, POLDIP2, ARL4D, DCTN5, SRR

Low expression (969):
TRIM72, TMPRSS2, ZSCAN30, LINC00334, TNNI1, OR2B2, LOC646938, RPLP1, UGT3A1, OR10V1, LSMEM2, TRIM4, GBA3, PCIF1, TLR10, CYP4B1, PLA2G12B, SCTR, SVOPL, DPRX, NPPB, LINC01061, GGT2P, TAS2R43, UGT2B17,
LOC341378, TAS2R1, TFF2, PROKR1, KRTAP9-4, ANKRD22, OR6K2, DEFB123, KRTAP9-2, LOC100132977, UVSSA, LOC100288798, KRTAP10-12, PLEKHA8P1, OR10P1, GPR15, STGC3, CPA4, SMARCC1, PPP4R1, KLK3, WDR5B, CD46, CCDC40, LOC100129917,
LOC340085, PIP, KRTAP12-2, FAM194C, TNFRSF10A, ITIH1, ADAMTSL4-AS1, DLX3, SFTPA1, NCR3, USP29, OTUD6B, CST2, APCS, ARHGEF1, CECR2, GFI1B, RAX, FLT4, UGT1A9, SUPT20HL1, KIR3DL3, OR7C2, PBRM1, SPRTN,
ACER1, TSNARE1, TAL1, MAB21L3, ANKRD44, PTCRA, MBD6, COX6B2, GREB1L, BIRC7, FAM157A, TOE1, ADAMDEC1, TRPV5, SFT2D3, SMR3A, CPS1-IT1, LENG8, GPBAR1, CPED1, GLYAT, GSTA5, RASSF10, LGALS14, NBPF22P,
CARINH, CEP85, SAMD10, OR4F3, SMTNL1, ACTRT1, KRTAP10-5, IRF2BP2, SRRM1, GPR119, ESM1, CHMP4C, SCGB2A2, C22orf31, CCNE2, TMEM50B, SLC17A4, RPL13AP3, TEX46, ANKRD40CL, TUBB2B, SIX3, RPP38-DT, TRIM64EP, ZACN,
FAM163A, CAPN8, OMD, PRMT3, DEFB121, FAM225A, TMEM45A, KRTAP2-1, PIWIL2, MLH3, ASPG, TAS2R45, KRT32, ZNF24, WDR81, FBRS, CD164L2, KRTAP4-11, KRT38, SENP7, CTRC, FOXI3, VESTAR, NLRC5, UTP15,
PKN2, OTOP3, TULP3, SRP54, SLC25A47, PLEK, DKFZP434F142, C6orf132, CT55, SRSF10, HOXD8, TAAR8, MAP7, CDKN2A, SOCS4, ACKR4, HFM1, BCL2L10, ZMYM1, OR6V1, MYO15B, KIF2C, NBPF7P, C18orf54, FOXN2,
LINC00926, OR2Z1, MYBPH, TMEM37, CYP2A13, ACP4, PTPN7, FCRL5, NME8, ZNF688, OR52N2, LOC440570, LINC01002, SPMIP9, R3HDML, TMED7, TMEM174, DDX5, KRT78, SUZ12, H1-6, CHST4, HCG22, LAX1, CHIA,
CCL15, ROM1, BIN2, OR5K3, RBM28, OSBPL11, ZDHHC1, OR6M1, AMELY, SPATA31J1, IGDCC4, ALDH3B1, MMP11, C20orf144, PHETA2, NPW, USP54, PRM2, C11orf42, DNAJB7, GOLGA8O, ADGRF3, IFNA16, KRTAP5-AS1, OR5M9,
EFNA1, SPANXB1, GAFA1, FOXB1, C8orf74, KRT4, SLC22A1, XIRP1, LOC729839, PELI2, C9orf153, KRTAP9-8, EEF1A1P12, NBR1, HOXD3, OR2AT4, MICAL2, KRTAP10-2, ADGRE2, DMXL1, SPANXN5, KRABD1, IRX6, CAMP, OTOP2,
FLJ42393, CLIP4, MINDY1, CLN5, SLC9B1, ZNF300, SLC18A1, PLA2G2C, ERBB2, KRTAP10-7, NIPAL1, EIF2AK3, B4GALNT2, MYMK, HRC, LINC00574, SLC1A5, RASL12, TTLL2, KRTAP5-4, KIAA1143, TTC32, SLC9B1P1, SOS2, EIF5AL1,
PGR, HLA-G, NAT8B, TRIM42, DBF4B, LCE2D, KRT18P55, JUP, EQTN, CLEC1A, LOC100129478, MYO3A, EBI3, KLK14, SLC35F4, POTEI, C6orf15, HPX, NBPF1, BMS1P1, LRRC52, TTTY10, CIMAP2, AGMO, CLDN16,
SNHG5, PIGC, PARVG, PLVAP, NLRP11, FLJ45079, HNRNPA1P35, ATAD2B, EPCIP-AS1, NEK8, RBM39, CD300LB, LOC728533, SLAMF9, CLK1, TOPORS, ZNF708, PRIMA1, CEACAM1, RP2, ITGBL1, TARS3, TMEM41B, LOC79160, CELA2B,
OR6X1, ATP13A5, LOC729409, FBXO8, STRN, SLC25A35, OR2T33, MCM9, WFDC21P, PIGU, CYP4V2, SOCS3, TLX1NB, IRF2, WDR44, ZNF3, ODR4, C3orf22, MORC4, SEC24B, ZNF619, ICOSLG, TTC7A, IL6, GDF15,
STAG1, TTK, CCDC81, HDAC7, DUT, CTDSP1, GUSBP1, DCAF13P3, ADGRF1, NBR2, POFUT2, APOC4, FBXW10B, LINC02908, PVRIG, DAZAP2, ATL3, FLJ13224, GPBP1L1, H6PD, ZFPM1, FRMD8, C19orf25, CEP120, AGXT,
LRBA, PCMTD2, MIMS2, DEFB4A, ELN, OR4K2, HNRNPU, ZNF443, ZBTB49, RBPJ, AGER, PXN, LOC90246, ARL6IP6, OR6C65, CXCL17, IL36A, ZSWIM8, ATAD3C, ESRP2, TFAMP1, RBPJL, CCDC66, BARHL2, TNFAIP3,
S100A2, ACSM1, TET1, ZCCHC4, PAGE1, RTTN, TLN1, LDHAL6A, OR52B6, KRTAP4-12, CPA3, GINS4, CLCC1, MFRP, SAV1, PHF5A, HLA-F-AS1, ARID4B, ACRBP, SIM1, SPRR1B, OAS2, IYD, TCF12, PKP1,
PIK3C2A, GPR139, C4BPA, KRTAP5-7, CTSLP6, ITGB2, DLK1, BEST4, FLJ37201, ITGAV, FAM215A, PLG, LRCH2, SLC6A10P, TMEM272, SYNE3, ATP11C, FUT3, BTBD18, ZSCAN16, NRDE2, CYP3A43, ZNF474, GTF2A2, NET1,
TRIM62, CHUK, OR51S1, LHFPL7, SLC16A11, LMAN1L, PGAM2, CWF19L2, OR8G2P, ANKRD36BP1, RBL2, RIOK1, DEFB118, SPACA3, SASS6, INS, NBPF3, HIBCH, GLTPD2, SWSAP1, HCG4B, KTI12, TMEM35B, PTCD3, NCR2,
NPM1, SMARCAD1, FOXN4, MTFR1, HERC2P4, MYL4, PEX1, RPL3L, ADA2, SCGB1C1, MAP4K5, ASB9, ZNF300P1, MTUS1, MUC1, HRH4, ACAP2, HBP1, KCNJ4, CNPY1, AADACL3, CWF19L1, NHERF2, COL8A2, TSKS,
OR52R1, PSG11, CTPS2, MUC2, ETFBKMT, CYP11B1, CRIPT, DCDC1, COL27A1, CLEC17A, EXOC3L2, PRAM1, PLIN1, SNAPC3, XPO4, LEAP2, CD3D, PRND, IL16, GLO1, ZNF137P, ACCSL, MAML3, TEX38, POTED,
PCSK7, RHO, ACTL7A, IL6ST, RNASE13, OR2T1, OR1D2, HCG27, RBAK, TTC31, MARCHF10, ATG4C, EEF1A1P9, HPS5, SLC10A5, CES3, LOC646670, ZNF296, IL9R, C20orf203, PCNX3, C10orf62, DACT2, DDX11, RAPGEF6,
HMGCS2, STYXL2, ANG, CHD1L, MYF6, MMP7, FTMT, OR2M7, SLC71A2, C9orf50, PRR21, KCNK5, ZNF799, SLC6A6, RGS1, GGT8P, FCN1, LMNB2, SASH3, PTPDC1, TRIM55, KLHL33, LOC644135, ZNF621, POM121L12,
LOC401357, THOC2, LCN6, NOD2, TSPO2, NAGLU, KIR2DL4, PCDHB1, ZC3H13, NEUROG1, AIM2, ARHGEF15, TBX10, LOC646890, USP30-AS1, TMCO1, FAM178B, OR2G6, CDH15, RNF114, LYSET, FBN3, TCF19, NUTM2F, RIPPLY3,
NBPF15, CDH26, FAT4, ACADSB, FAM238B, MON2, SRSF2, PAN2, RNF138, LINC03122, KCNRG, LOC646999, IFRD1, ZFYVE16, OR10H1, TPT1P9, ZNF185, OR4X1, GJA10, MGC27382, FYB2, BACH2, ACP7, SMCHD1, DHRS4L2,
CERS2, BOK, SPATA32, GLYCTK, GORASP1, STAG2, BMPR1A, C16orf82, HEY2, NATD1, KRTAP5-2, ST13, NYX, KRABD2, ZHX2, MAP3K19, POLR2M, SPEM2, GGT3P, SMA4, FRMPD3, NVL, G6PC1, PNN, PRF1,
CIMAP1C, OLMALINC, RETNLB, ITIH3, ULBP1, RGS13, B4GALT1, OR14A16, RHNO1, UGT2A1, SYVN1, TNMD, LRIT2, SP100, ANO2, CD300A, NBEAL1, OR8H2, TBC1D8B, VEZF1, FAM25C, MGC27345, HNRNPK, LOC730183, TMEM231,
CCNT2, WRN, FAM107B, EEF1AKMT3, MTG1, PTGDR, SPAG9, CBARP, SERPINB1, OR6C76, CELA3A, GPHA2, PRSS58, CRIPAK, ZNF788P, HMGN1, CLDN18, TXNIP, C7, GDPD4, OR11H4, OR7G1, POLK, KCTD14, PAXBP1,
LPAR2, NCAPG, NUTM2E, AZI2, RXFP4, H2AZ2, TMEM273, NAGS, KRT13, SLC5A12, FNTA, ARAP1, SLC52A3, INVS, CCDC13, KCNK15, GALNT8, TMEM165, IFNA4, SHROOM1, CALCA, AASDH, LSM8, ARHGEF37, LRRC30,
TEDAR, LOC100129434, KRT39, MFSD6L, CLDN7, OR4D2, ERICH4, H3Y1, FBLIM1, STYX, PHETA1, MIRLET7BHG, OR5A1, PI15, DICER1-AS1, GORASP2, SGO2, PANX3, ZNF841, PROM2, LRIG2, OSBPL9, OTOF, ZNF146, HMHB1,
ST6GALNAC2, LINC00029, SNX29, TMEM95, HLA-K, RAB9A, XRN2, LRCH4, NUDT13, MIER3, CACNG4, BMP5, C5, PRPF39, POC1B, CLMN, DHRS4-AS1, ABCD3, PSMB11, SRSF5, MFAP4, HLA-DQA1, OR5V1, SON, ADGRF2P,
UBOX5, LACTBL1, COG3, HNRNPA1L2, VPS54, WDR90, PARD6G, FBXL4, SLFN11, WFDC10A, RPS6, PLK4, MAU2, SLIRP-OT1, SMCP, GJB7, METTL4, TEKT4P2, SPRR4, SLC25A21-AS1, ANKRD33, ZNF367, SFR1, LOC148709, LINC01001,
SCN11A, VPS13C, LOC284009, CCDC70, KRTAP5-11, DST, TUG1, PCDHGA4, PLA2G4D, LOC442517, IGF2-AS, FSCB, GPR84, SLC12A4, H2BC21, RERE, TAS2R19, ASB12, TIPARP, H3-3B, GK5, APIP, TREML1, GLIPR2, ADARB2,
OR6Q1, TSEN54, ZNF608, IBA57, C9orf85, CCDC126, NANOG, TAAR5, CD82, PICSAR, ZNF442, TPT1-AS1, FLNC, ZNF266, GRHL3, CASS4, BUD13, KIF27, SPATA25, LOC100128288, TGIF2, OR2AG2, NUSAP1, ZBTB1, ADAM7,
ACSL1, SLC27A1, ADH4, HNRNPF, SULT1C2, TTLL4, SLC6A19, TMEM184A, MVP, ZKSCAN8, MIR4453HG, ZNF484, CD55, NT5C2, GPX5, KIF20A, FAM225B, SMC4, KHNYN, CFAP47, S1PR2, DDX18, KPRP, BTAF1, TP53INP2,
SH3BP2, ITPRID2, RNF20, TAS2R31, ACSL5, HNRNPA1P12, SYCP1, MC5R, LOC283701, PIGN, HPD, AQP7P1, PIWIL4, COL14A1, NKX2-2, GSTCD, CABP5, GATA2, F9, GPX8, TSPAN1, TRMT10B, ST18, ZNF595, SSR1,
TTC4, TMEM14EP, ZBTB25, SPOCK2, KRTAP2-3, SPESP1, HMCN1, PIK3R6, SLC35G1, AQP8, TRMT61A, CCDC61, PCDHGA7, SFXN2, ZNF571, DIXDC1, TBXT, LOC100132240, GIPC3, HERC2P2, RCL1, OR13H1, MAFG-AS1, NLRP1, SLC11A2,
KRTAP5-8, IP6K2, ZNF518A, ZBTB9, HAGLR, KRTAP4-1, KIF13A, PI4K2B, PIK3C2B, TRPV6, LOC100131170, SSC5D, CHRND, OR2W3, MEGF10, CCL19, TJAP1, HAP1, GPR146, ZNF431, FHIP1A, S100A9, GCNT2, GABRR3, REEP3,
ZNF19, RNASE2CP, NPAP1, LINC00475, OR8U9, C22orf46P, DHX34, KAAG1, WASHC4, CP, FSD2, TMCO2, ZNF251, RRAD, LINC01191, C2orf42, LOC440181, CLCF1, OR6N1

Set: inferior frontal gyrus, opercular part, right
